Disease: peak expiratory flow (procedure)
Species: Homo sapiens
Database: DisGeNET, all sources
UMLS: C1518922
Class: Laboratory Procedure

Score 0.1 to 0.3 (74):
ADRB2, AGER, BCHE, BMP4, DST, CAMK2G, CHRM3, HLA-DQB1, HTR4, IGF1, ITGA1, KCNS3, LRP1, MMP15, MN1, PIK3C2B, PSMB3, RARB, RBMS1, SLMAP, GDF5, LTBP4, ADAM19, CDC123, SKAP2,
COPS2, ARHGEF17, FAM13A, CFDP1, IGF2BP2, FAF1, ASTN2, MTCL1, ABHD12, WWOX, TET2, CCDC91, KCNQ5, C1GALT1, INTS12, ADGRG6, MICAL3, ZSCAN31, C1orf54, GSTCD, THSD4, DHDDS, DENND2D, STN1, LRMDA,
ARMC2, MYPN, SSH2, NEXN, TEKT5, PHF13, GLIS3, FAM227B, JAZF1, MSRB3, RASGEF1C, NPNT, EML3, BMP8A, CASC15, PPIEL, MAPT-AS1, MIR181A1HG, LINC00382, LINC01807, LINC01876, LINC02820, LINC02456, LINC01975
